Organism: Homo sapiens
Source: miEAA, GO Annotations indirect mature

microRNAs (6):
- hsa-miR-1295a
- hsa-miR-24-3p
- hsa-miR-335-5p
- hsa-miR-4284
- hsa-miR-574-5p
- hsa-miR-7977

microRNA set: dGMP catabolic process (GO:0046055)
